GO term: UDP-galactosyltransferase activity
Species: Drosophila melanogaster
Database: Gene Ontology annotations
Description: Catalysis of the transfer of a galactose group from UDP-galactose to an acceptor molecule.
Identifier: GO:0035250
Parent terms: is a UDP-glycosyltransferase activity; is a galactosyltransferase activity
Child terms with annotated genes: N-acetyl-beta-D-glucosaminide beta-(1,3)-galactosyltransferase activity (7); N-acetylgalactosaminide beta-1,3-galactosyltransferase activity (11); xylosylprotein 4-beta-galactosyltransferase activity (1); galactosylxylosylprotein 3-beta-galactosyltransferase activity (1); procollagen galactosyltransferase activity (2)
Aspect: molecular function
Evidence codes: ISS sequence or structural similarity

Genes annotated directly (5):
- CG11384 (uncharacterized protein): enables, ISS
- CG3655 (uncharacterized protein): enables, ISS PMID:19858195
- CG12910 (uncharacterized protein): enables, ISS PMID:19858195
- CG12715 (uncharacterized protein): enables, ISS
- CG9395 (uncharacterized protein): enables, ISS

Further genes annotated to more specific terms (22):
CG34451, CG34056, CG34057, CG3038, C1GalTA, CG8668, CG11357, CG31915, beta3GalTII, CG3119, tgy, CG30037, CG8673, CG18558, GalT1, CG8708, Plod, CG2983, beta4GalT7, CG34452, CG30036, CG2975
